Organism: Homo sapiens
Source: LncTarD (part 1 of 2)

Positively regulated targets (119):
- CCL5 (C-C motif chemokine ligand 5): Cholestatic liver injury, macrophage polarization(+); PMID 31940841
- CUL4A (cullin 4A): Breast cancer, chemoresistance(+); PMID 29190892
- CDC42 (cell division cycle 42): Hepatocellular carcinoma, ceRNA(miR-15b), cell proliferation(+);cell invasion(+);cell migration(+);apoptosis process(-); PMID 30543848
- TWIST1 (twist family bHLH transcription factor 1): Hepatocellular carcinoma, ceRNA(miR-326), cancer progression(+); Gallbladder cancer, epithelial to mesenchymal transition(+); Hepatocellular carcinoma, ceRNA(miR-326), cell growth(+);cell migration(+);cell invasion(+); PMID 303625122270, 27073719, 30362512
- MAPK3 (mitogen-activated protein kinase 3): Non-small cell lung cancer, cell migration(+);cell invasion(+); PMID 27607135
- GIT2 (GIT ArfGAP 2): Breast cancer, ceRNA(let-7b), mesenchymal to epithelial transition(+); PMID 28611183
- GRN (granulin precursor): Colorectal cancer, ceRNA(miR-29b-3p), epithelial to mesenchymal transition(+);WNT signaling pathway(+); PMID 29754471
- ISM1 (isthmin 1): Gastric cancer, interact with protein, tumorigenesis(+);cell metastasis(+); PMID 24810858
- POSTN (periostin): Atherosclerosis, ceRNA(miR-let-7), inflammatory response(-);apoptosis process(-);oxidative stress(-); PMID 31054453
- NFE2L2 (NFE2 like bZIP transcription factor 2): Ovarian cancer, chemoresistance(+);glutathione metabolic process(+); PMID 27193186
- E2F3 (E2F transcription factor 3): Melanoma, ceRNA(miR-106a-5p), glucose metabolic process(+);cell growth(+); PMID 29350287
- ACTA2 (actin alpha 2, smooth muscle): Endometriosis, ceRNA(miR-216a-5p), cell invasion(+);cell migration(+); PMID 31323679
- SOCS5 (suppressor of cytokine signaling 5): Pancreatic cancer, ceRNA(miR-675-3p), epithelial to mesenchymal transition(+);cell migration(+);cell invasion(+);chemoresistance(+);STAT3 signaling pathway(+); PMID 32626524
- DNMT1 (DNA methyltransferase 1): Breast cancer, ceRNA(miR-152), cell proliferation(+);cell invasion(+); Laryngeal squamous cell carcinoma, ceRNA(miR-148a-3p), cancer progression(+); PMID 28544374, 26872375
- PTK2 (protein tyrosine kinase 2): Hepatoblastoma, ceRNA(miR-138), apoptosis process(-); Hepatoblastoma, ceRNA(miR-138), apoptosis process(+);cell growth(-); PMID 30367502
- ABCC1 (ATP binding cassette subfamily C member 1 (ABCC1 blood group)): Malignant glioma, chemoresistance(-); PMID 27366087
- TNF (tumor necrosis factor): Cholestatic liver injury, macrophage polarization(+); PMID 31940841
- GSTP1 (glutathione S-transferase pi 1): Ovarian cancer, chemoresistance(+);glutathione metabolic process(+); PMID 27193186
- GCLC (glutamate-cysteine ligase catalytic subunit): Ovarian cancer, chemoresistance(+);glutathione metabolic process(+); PMID 27193186
- S1PR2 (sphingosine-1-phosphate receptor 2): Biliary atresia, cell proliferation(+);fibrotic(+); PMID 31063660
- miR-200: Hepatocellular carcinoma, histone modification, cell metastasis(-);epithelial to mesenchymal transition(+); PMID 23222811
- SPHK2 (sphingosine kinase 2): Biliary atresia, cell proliferation(+);fibrotic(+); PMID 31063660
- LDHA (lactate dehydrogenase A): Gastric cancer, ceRNA(miR-519d-3p), cell proliferation(+);cell invasion(+);immune evasion(+); PMID 33756038
- IL6 (interleukin 6): Cholangiocarcinoma, ceRNA(let-7a;let-7b), cell migration(+);cell invasion(+); Abdominal aortic aneurysm, ceRNA(let-7a), inflammatory response(+);cancer progression(+); Cholestatic liver injury, macrophage polarization(+); PMID 27809873, 30991034, 31940841
- VEGFA (vascular endothelial growth factor A): Keloid, cell proliferation(+); Cancer, cell viability(+);cell migration(+);MAPK signaling pathway(+); PMID 27698867, 31267802
- miR-200b-3p: Hcc bone metastasis, sponge, apoptosis process(+);cell migration(+);cell invasion(+); PMID 33615520
- ABL1 (ABL proto-oncogene 1, non-receptor tyrosine kinase): Chronic myeloid leukemia, cancer progression(+); PMID 28776669
- SNAI1 (snail family transcriptional repressor 1): Gastric cancer, ceRNA(miR-22-3p), cell proliferation(+);cell invasion(+);cell migration(+);epithelial to mesenchymal transition(+); PMID 31081061
- WNT1 (Wnt family member 1): Atherosclerosis, ceRNA(miR-148b), cell proliferation(+);apoptosis process(-); PMID 29415742
- VASH2 (vasohibin 2): Malignant glioma, ceRNA(miR-29a), cell proliferation(+);cell migration(+); PMID 27543358
- LIN28A (lin-28 RNA binding posttranscriptional regulator A): Breast cancer, ceRNA(let-7), cell stemness(+); Breast cancer, ceRNA(let-7), epithelial to mesenchymal transition(+); PMID 28102845, 32124962
- NANOG (Nanog homeobox): Embryonic carcinoma, pluripotency(+);tumorigenesis(+); PMID 26415227
- IL1B (interleukin 1 beta): Cholestatic liver injury, macrophage polarization(+); PMID 31940841
- Caspase3: Hepatocellular carcinoma, cell injury(+);cell autophagy(+);PI3K/AKT/mTOR signaling pathway(-); PMID 31196153
- CDK8 (cyclin dependent kinase 8): Colorectal cancer, cell proliferation(+);cell migration(+); PMID 27789274
- SOX4 (SRY-box transcription factor 4): Malignant glioma, ceRNA(miR-130a-3p), epithelial to mesenchymal transition(+); PMID 30282068
- ATG7 (autophagy related 7): Pituitary adenoma, ceRNA(miR-93a), chemosensitivity(+);cancer progression(-); PMID 32946927
- CaMKIIª─: Cardiovascular system disease, ceRNA(miR-675), cell growth(-); PMID 30188595, 27084844
- ITGB3 (integrin subunit beta 3): Endometriosis, ceRNA(miR-124-3p), cell proliferation(+);cell invasion(+); Spontaneous abortion, ceRNA(let-7), cell invasion(-); PMID 31085188, 30780128
- CRYAA (crystallin alpha A): Cataract, ceRNA(miR-675), cell proliferation(-);cell migration(-);apoptosis process(+); PMID 30286462
- SORBS2 (sorbin and SH3 domain containing 2): Sepsis-induced myocardial injury, ceRNA(miR-93-5p), cell injury(-); PMID 32996061
- PKM (pyruvate kinase M1/2): Liver cancer, tumorigenesis(+); PMID 26376677
- NF1 (neurofibromin 1): Non-small cell lung cancer, ceRNA(miR-107), cell proliferation(+);cell migration(+); PMID 30280776
- CCL2 (C-C motif chemokine ligand 2): Rheumatoid arthritis, ceRNA(miR-124a), cell proliferation(+); Cholestatic liver injury, macrophage polarization(+); PMID 32810279, 31940841
- PPP1R13L (protein phosphatase 1 regulatory subunit 13 like): Malignant glioma, ceRNA(miR-140-5p), cell growth(+);cell metastasis(+); PMID 27693036
- SREBF1 (sterol regulatory element binding transcription factor 1): Fatty liver disease, protein stability, steatosis(+);hepatic lipid homeostasis(+); PMID 29140550
- MYC (MYC proto-oncogene, bHLH transcription factor): Endometrial cancer, cell migration(+);cell invasion(+); Ovarian cancer, cell migration(+);cell invasion(+); PMID 25088204
- HNF4A (hepatocyte nuclear factor 4 alpha): Acute myeloid leukemia, ceRNA(miR-29a-3p), apoptosis process(-);cell proliferation(+);WNT/beta-catenin signaling pathway(+); PMID 31389605
- BRD4 (bromodomain containing 4): Multiple myeloma, ceRNA(miR-152-3p, tumorigenesis(+);cell proliferation(+);apoptosis process(-); PMID 31712391
- CXCL10 (C-X-C motif chemokine ligand 10): Cholestatic liver injury, macrophage polarization(+); PMID 31940841
- GCLM (glutamate-cysteine ligase modifier subunit): Ovarian cancer, chemoresistance(+);glutathione metabolic process(+); PMID 27193186
- YES1 (YES proto-oncogene 1, Src family tyrosine kinase): Thyroid cancer, ceRNA(miR-17-5p), cell cycle(+); PMID 27093644
- NQO1 (NAD(P)H quinone dehydrogenase 1): Ovarian cancer, chemoresistance(+);glutathione metabolic process(+); PMID 27193186
- ACP5 (acid phosphatase 5, tartrate resistant): Atherosclerosis, cell proliferation(+);apoptosis process(-); PMID 30778327
- G6PD (glucose-6-phosphate dehydrogenase): Ovarian cancer, chemoresistance(+);glutathione metabolic process(+); PMID 27193186
- miR-130a-3p: Cardiac carcinoma, chemosensitivity(+);radioresistance(-); PMID 30843379
- MBD1 (methyl-CpG binding domain protein 1): Obesity, interact with protein, adipogenesis(+);oxidative metabolic process(+); PMID 30190464
- FADD (Fas associated via death domain): Myocardial infarction, ceRNA(miR-103a-3p;miR-107), myocardial necrosis(-); Hepatoblastoma, ceRNA(miR-675), apoptosis process(-); Hepatoblastoma, ceRNA(miR-675), apoptosis process(+);cell growth(-); PMID 26038570, 30367502
- USP4 (ubiquitin specific peptidase 4): Liver fibrosis, ceRNA(miR-148a), TGF-beta signaling pathway(+); PMID 30362572
- HMGA1 (high mobility group AT-hook 1): Colon cancer, ceRNA(miR-138), cell migration(+);cell invasion(+); PMID 28358427
- ERª┬: Papillary thyroid carcinoma, ceRNA(miR-3126-5p), cell survival(+); PMID 30389909
- HRAS (HRas proto-oncogene, GTPase): Nasopharynx carcinoma, ceRNA(let-7), cell proliferation(+);cell metastasis(+);cell viability(+);cancer progression(+);cell growth(+); PMID 31556327
- ZEB2 (zinc finger E-box binding homeobox 2): Osteosarcoma, ceRNA(miR-200s), cell metastasis(+); Colorectal cancer, ceRNA(miR-138;miR-200a), epithelial to mesenchymal transition(+); PMID 27008415, 26068968
- Caspase9: Hepatocellular carcinoma, cell injury(+);cell autophagy(+);PI3K/AKT/mTOR signaling pathway(-); PMID 31196153
- PFKFB3 (6-phosphofructo-2-kinase/fructose-2,6-biphosphatase 3): Oral squamous cell carcinoma, ceRNA(miR-675-5p), MAPK signaling pathway(+);glycolysis signaling pathway(+); PMID 33762576
- MCL1 (MCL1 apoptosis regulator, BCL2 family member): Multiple myeloma, ceRNA(miR-29b-3p), resistance(-);cell growth(+);apoptosis process(-); PMID 30728351
- ZEB1 (zinc finger E-box binding homeobox 1): Malignant glioma, chemoresistance(+);epithelial to mesenchymal transition(+);WNT/beta-catenin signaling pathway(+); Osteosarcoma, ceRNA(miR-200s), cell metastasis(+); Gastric cancer, ceRNA(miR-141), cell proliferation(-);cell migration(-); Colorectal cancer, ceRNA(miR-138;miR-200a), epithelial to mesenchymal transition(+); PMID 29391808, 27008415, 26160158, 26068968
- CDK2 (cyclin dependent kinase 2): Rheumatoid arthritis, ceRNA(miR-124a), cell proliferation(+); PMID 32810279
- MIR200A (microRNA 200a): Lung cancer, ceRNA(miR-200a), cell proliferation(+);cell migration(+);cell invasion(+);cell growth(+);metastasis process(+); PMID 31187349
- APC (APC regulator of Wnt signaling pathway): Bone volume inadequacy, ceRNA(miR-675), WNT/beta-catenin signaling pathway(+);cell differentiation(+); PMID 32434960
- EGFR (epidermal growth factor receptor): Non-small cell lung cancer, cell migration(+);cell invasion(+); PMID 27607135
- GSR (glutathione-disulfide reductase): Ovarian cancer, chemoresistance(+);glutathione metabolic process(+); PMID 27193186
- CYTH3 (cytohesin 3): Breast cancer, ceRNA(miR-200b;miR-200c), epithelial to mesenchymal transition(+); PMID 28611183
- IGF1 (insulin like growth factor 1): Myocardial injury, ceRNA(miR-29a), apoptosis process(-);cell injury(-);inflammatory response(-); PMID 32084395
- BCL2L11 (BCL2 like 11): Kidney injury, ceRNA(miR-130a), apoptosis process(+);cell injury(+);cell proliferation(-); PMID 33716779
- PAPPA (pappalysin 1): Atherosclerosis, ceRNA(miR-599), cell proliferation(+);cell migration(+);cell invasion(+); PMID 33235026
- DNMT3B (DNA methyltransferase 3 beta): Urinary bladder cancer, ceRNA(miR-29b-3p), epithelial to mesenchymal transition(+);cell metastasis(+); PMID 28779971
- ULK1 (unc-51 like autophagy activating kinase 1): Malignant glioma, phosphorylation, apoptosis process(-);cell migration(-);cell invasion(-);cell autophagy(-); PMID 33661803
- ERBB2 (erb-b2 receptor tyrosine kinase 2): Gastric cancer, ceRNA(let-7c), prognosis(-); PMID 29207111, 24055342, 27660891
- RUNX2 (RUNX family transcription factor 2): Retinoblastoma, cell viability(+);cell migration(+);cell invasion(+); PMID 30551533
- Beclin-1: Hepatocellular carcinoma, cell injury(+);cell autophagy(+);PI3K/AKT/mTOR signaling pathway(-); PMID 31196153
- RB1 (RB transcriptional corepressor 1): Colorectal cancer, cell proliferation(+);cell migration(+); PMID 27789274
- YWHAZ (tyrosine 3-monooxygenase/tryptophan 5-monooxygenase activation protein zeta): Breast cancer, ceRNA(miR-340-3p), cell proliferation(+);cell migration(+);cell invasion(+);apoptosis process(-);cancer progression(+);epithelial to mesenchymal transition(+);WNT/beta-catenin sig; PMID 32420678
- ROCK2 (Rho associated coiled-coil containing protein kinase 2): Ischemic stroke, ceRNA(miR-148a-3p), HO-1/NRF2 signaling pathway(-); PMID 31934270
- VGF (VGF nerve growth factor inducible): Pancreatic neuroendocrine tumor, cell growth(+);cell metastasis(+);; PMID 31117050
- CCN2 (cellular communication network factor 2): Polycystic ovary syndrome, ceRNA(miR-19b), cell proliferation(+);apoptosis process(-); PMID 33053114
- TDRG1 (testis development regulator, piRNA precursor): Seminoma, ceRNA(miR-106b-5p), cell survival(+);radioresistance(+); PMID 30430771
- miR-6515-3p: Lung cancer, transcriptional regulation, cell proliferation(+);cell migration(+); PMID 31131469
- MMP2 (matrix metallopeptidase 2): Cancer, cell viability(+);cell migration(+);MAPK signaling pathway(+); PMID 31267802
- LEF1 (lymphoid enhancer binding factor 1): Acute myeloid leukemia, ceRNA(miR-29a-3p), apoptosis process(-);cell proliferation(+);WNT/beta-catenin signaling pathway(+); PMID 31389605
- CTNNB1 (catenin beta 1): Colorectal cancer, ceRNA(miR-200a-3p), cell proliferation(+);cell growth;cell migration(+); Non-small cell lung cancer, cell migration(+);cell invasion(+); Colorectal cancer, ceRNA(miR-141), cancer progression(+);chemoresistance(+);cell metastasis(+); PMID 28164117, 27789274, 27607135, 31896067, 30083271
- POU5F1 (POU class 5 homeobox 1): Embryonic carcinoma, pluripotency(+);tumorigenesis(+); PMID 26415227
- miR-17-5p: Cardiac carcinoma, chemosensitivity(+);radioresistance(-); PMID 30843379
- SIRT1 (sirtuin 1): Colorectal cancer, ceRNA(miR-194-5p), chemoresistance(+);cell autophagy(+); PMID 30451820
- FOXM1 (forkhead box M1): Colorectal adenocarcinoma, epithelial to mesenchymal transition(+); Gallbladder cancer, ceRNA(miR-342-3p), cancer progression(+); PMID 30278464, 27716361

Regulator (lncRNA or gene): H19 (H19 imprinted maternally expressed transcript)
